Organism: Homo sapiens
Source: Harmonizome dataset HPO Gene-Disease Associations
Set type: phenotype
Association: gene-phenotype associations by mapping disease genes to disease phenotypes
Measurement: association by data aggregation

Genes (42):
BBS5, SCN5A, COQ9, IFT27, ABCC9, B3GAT3, MYOZ2, AIP, ACTC1, ARL6, NKX2-5, BBS7, LDB3, GLA, BBS9, DTNA, BBS10, TNNT2, GYS1, MKS1, PLN, BBS12, BBS4, CEP290, SSTR5,
BBS1, CACNA1D, BBS2, TTC8, MKKS, TPK1, TRIM32, FKRP, POMT2, JPH2, WDPCP, EPG5, NEXN, ABCA1, SMAD3, LZTFL1, GNAS

Set: left ventricular hypertrophy
Link: http://compbio.charite.de/hpoweb/showterm?id=HP:0001712
